Organism: Mus musculus
Source: miEAA, GO Annotations indirect mature

microRNAs (128):
- mmu-miR-3102-3p
- mmu-miR-466q
- mmu-miR-665-3p
- mmu-miR-5129-5p
- mmu-miR-34b-5p
- mmu-miR-212-3p
- mmu-miR-1948-3p
- mmu-miR-3082-5p
- mmu-miR-129-5p
- mmu-miR-362-3p
- mmu-miR-3964
- mmu-miR-1894-3p
- mmu-miR-222-3p
- mmu-miR-539-5p
- mmu-miR-181a-5p
- mmu-miR-20a-5p
- mmu-miR-139-5p
- mmu-miR-541-5p
- mmu-miR-1896
- mmu-miR-491-5p
- mmu-miR-297c-5p
- mmu-miR-182-3p
- mmu-miR-434-3p
- mmu-miR-1904
- mmu-miR-340-5p
- mmu-miR-5101
- mmu-miR-9-5p
- mmu-miR-3064-5p
- mmu-miR-466a-3p
- mmu-miR-3074-5p
- mmu-miR-141-3p
- mmu-miR-450b-5p
- mmu-miR-324-3p
- mmu-miR-544-3p
- mmu-miR-690
- mmu-miR-669b-5p
- mmu-miR-146a-5p
- mmu-miR-3108-5p
- mmu-miR-466f-3p
- mmu-miR-466l-5p
- mmu-miR-17-5p
- mmu-miR-382-5p
- mmu-miR-31-5p
- mmu-miR-335-3p
- mmu-miR-804
- mmu-miR-1195
- mmu-miR-1950
- mmu-miR-1928
- mmu-miR-466e-3p
- mmu-miR-329-3p
- mmu-miR-669c-3p
- mmu-miR-301b-3p
- mmu-miR-1969
- mmu-miR-7023-3p
- mmu-miR-221-3p
- mmu-miR-129-1-3p
- mmu-miR-5135
- mmu-miR-7068-3p
- mmu-miR-574-5p
- mmu-miR-181b-5p
- mmu-miR-136-5p
- mmu-miR-680
- mmu-miR-24-3p
- mmu-miR-155-5p
- mmu-miR-370-3p
- mmu-miR-449a-5p
- mmu-miR-297b-5p
- mmu-miR-3089-5p
- mmu-miR-1897-5p
- mmu-miR-670-5p
- mmu-miR-3971
- mmu-miR-875-3p
- mmu-miR-298-5p
- mmu-miR-124-3p
- mmu-miR-200a-3p
- mmu-miR-128-3p
- mmu-miR-3112-5p
- mmu-miR-1903
- mmu-miR-129-2-3p
- mmu-miR-122-5p
- mmu-miR-3473c
- mmu-miR-223-3p
- mmu-miR-466k
- mmu-miR-759
- mmu-miR-106a-5p
- mmu-miR-142a-3p
- mmu-miR-449c-5p
- mmu-miR-3085-3p
- mmu-miR-345-3p
- mmu-miR-337-3p
- mmu-miR-362-5p
- mmu-miR-466i-3p
- mmu-miR-709
- mmu-miR-185-5p
- mmu-miR-93-5p
- mmu-miR-15a-5p
- mmu-miR-297a-5p
- mmu-miR-203-5p
- mmu-miR-1843b-5p
- mmu-miR-186-5p
- mmu-miR-1960
- mmu-miR-297b-3p
- mmu-miR-3572-3p
- mmu-miR-467g
- mmu-miR-376c-3p
- mmu-miR-34c-5p
- mmu-miR-132-3p
- mmu-miR-764-3p
- mmu-miR-466d-5p
- mmu-miR-210-3p
- mmu-miR-7b-5p
- mmu-miR-425-5p
- mmu-miR-149-5p
- mmu-miR-7018-3p
- mmu-miR-3102-5p
- mmu-miR-327
- mmu-miR-1306-5p
- mmu-miR-34a-5p
- mmu-miR-124-5p
- mmu-miR-3065-5p
- mmu-miR-532-3p
- mmu-miR-302c-3p
- mmu-miR-758-3p
- mmu-miR-466d-3p
- mmu-miR-449b
- mmu-miR-467f
- mmu-miR-466i-5p
- mmu-miR-691

microRNA set: cadherin binding (GO:0045296)
